Curated Gene Ontology annotations of one organism
Evidence codes: EXP inferred from experiment; IDA direct assay; IPI physical interaction

extracellular region (cellular component, GO:0005576)
- P0DJL2 (Snaclec purpureotin subunit alpha): located in, IDA PMID:15019836
- P0DJL3 (Snaclec purpureotin subunit beta): located in, IDA PMID:15019836
- P0DPS2 (L-amino oxidase): located in, EXP PMID:29890640

other organism cell membrane (cellular component, GO:0044218)
- P0DJL2: located in, IDA PMID:15019836
- P0DJL3: located in, IDA PMID:15019836

venom-mediated platelet aggregation (biological process, GO:0044478)
- P0DJL2: involved in, IDA PMID:15019836
- P0DJL3: involved in, IDA PMID:15019836

L-amino-acid oxidase activity (molecular function, GO:0001716)
- P0DPS2: enables, EXP PMID:29890640

protein binding (molecular function, GO:0005515)
- P0DJL2: enables, IPI with UniProtKB:P0DJL3 PMID:15019836
- P0DJL3: enables, IPI with UniProtKB:P0DJL2 PMID:15019836

Organism: Trimeresurus purpureomaculatus
